# ZFP3 (ZFP3 zinc finger protein)

Organism: Homo sapiens
Source: ChEA3 tissue library, liver
Content: genes co-expressed with the factor in samples of this tissue

Co-expressed genes (300):
SLC17A7, PSORS1C1, RP3-382I10.7, ZNF253, AGR3, RERG, SERPINB5, MSLN, ZNF33A, SDR42E1, ALDOAP1, ELK4, DEGS2, POF1B, ZNF528, SLFN13, OR7E7P, TRPM4, GJB5, GABBR1, CTB-102L5.4, CHMP4C, SPEF2, CYP2S1, ZNF836,
S100A6, EDAR, CFAP221, PCDHGA6, PIWIL4, ZNF662, ZNF321P, LGALS4, MALL, RNF135, SLC25A5P1, C3orf49, PLPP2, UNC93B5, GPI, SULT2B1, FXYD3, DCDC2, ALDOAP2, RP11-81M19.3, HSPA8P5, CARF, LPAR5, NEK11, UBE2SP2,
UQCRHL, GAPDHP40, UQCRFS1P1, OR10Q1, GGT6, PLA2G10, FGFR2, AOC1, FAM227A, UNC93B2, MAPK15, ITIH5, WDR73, LGMNP1, PKHD1, TRIP11, C6orf141, CFTR, AL928654.7, EIF5AL1, RP11-415K20.1, CTD-2518G19.1, EXOSC3P1, TFF1, KCNN4,
RAB3IP, RP1-232L24.4, RABL2A, ERN2, CTD-2576F9.1, RP13-104F24.1, RP11-575C1.1, NEFL, GDPD3, EPS8L1, ANXA4, FGF1, EPN3, PDCD5P2, SLC35A1, WDR5B, RP11-310N16.1, VEZF1, DMTF1, MRRF, TSPYL5, ANKRD22, MANSC1, HSPD1P6, ZNF488,
CDC20P1, MMP28, TPMTP1, APPL2, RPS4XP13, HPCA, TMPRSS3, RARG, UQCRFS1, C14orf39, EIF4EP2, HSPA8P8, MAP3K5, RP11-332O19.2, GPX2, ZNF33B, LRRC37A4P, KRT8P42, KCNH3, MSL3B, CKMT1A, TMEM54, ACTBP9, RP11-364L4.1, NUDT19,
PCBD2, AGBL3, NIPA1, RP11-234B24.6, PKMP5, ABITRAM, KANSL1L, RP11-348H3.2, ZBTB25, ORC5, DGKE, ICA1L, SLC16A7, AQP12B, SELENOW, ZNF260, BICC1, RP11-271K11.5, ZDHHC8BP, BICRAL, TRIM52, SLC6A14, MXRA5, TFF3, ZDHHC1,
MRPS17P1, ZNF619, C9orf85, ZFP62, CREG2, KRT8P20, POU5F1B, POTEKP, CKMT1B, ZDHHC6, TLL2, RP5-862P8.2, CLBA1, POC1B-GALNT4, KRT8P38, ZNF347, SLC52A1, RP11-57C13.5, AC073551.1, AC009967.3, SUPT4H1, KRT19, RP11-333E13.2, PPP1R14D, EMX1,
EEF1A1P26, AGR2, ATP1A4, SLC24A4, LGALS3BP, KCNK1, RP4-800G7.3, PPHLN1, RP11-169K16.8, CFAP46, TMEM168, GALNT4, SYNE2, ULK2, HSPA8P11, TUBB3P1, PTPN2, NALCN, TLDC2, NBN, RP11-6K23.1, HSPA8P1, ATF7, XIAP, SCTR,
RP5-1163L11.2, CALML4, NFE2L2, SCAI, ZNG1A, BCL2L15, ZNF843, KCTD1, RP11-33O4.2, KCTD18, ELMO3, TSPO, ABLIM1, ZNF623, TSPAN8, CHIC1, RP11-722G7.1, RP11-520P18.1, ZNF41, TERB1, CEP112, SP1, GAPDHP2, LRRC18, CT83,
ZNF621, CMTR2, GAPDHP65, SS18, TECRP1, BANF1P3, SFR1, ZNF844, AP002381.2, RP11-1035H13.3, AQP12A, KRT8P10, PSCA, COXFA4L2, IMMP1LP1, PHC3, DAZAP2, RPSAP54, TNFRSF11A, TMED10, BZW2, TAGLN2, C19orf33, RPL17P43, GPR135,
GMDS, PLGRKT, PIK3AP1, AC004022.7, RFX7, TNFSF15, S100A11, TPPP3, RAB36, TMC4, ACTL11P, DGKA, SLC75A1, ZNF169, RP11-529A4.7, CFAP97D1, KLHDC1, SLC4A4, RP1-19N1.1, RP11-274B21.1, KRT8P5, RP11-459A10.1, PLSCR1, FHL2, HBP1,
KRT8P45, AC024560.3, KRT8P13, PSME2P2, TRMT10B, NME7, NIPAL2, RP11-345J4.3, GPR35, MTND5P26, PLEKHH2, HOXC12, RPS26P31, CRIP1, RNF141, ADSS2, DGKB, KIAA0586, CTB-167G5.6, RP4-595K12.1, MTATP6P11, C5orf22, CFAP251, RNF223, PPFIBP1
